Organism: Homo sapiens
Source: ChEA3 tissue library, all tissues
Content: genes co-expressed with the factor in samples of this tissue

Co-expressed genes (300):
ABHD17AP1, BOP1, ERO1A, PLGRKT, MTO1, ACY3, MTHFD1L, ATP6V1E2, ASIC4, BCL7B, SMIM2, SPATA7, RTCB, TUBGCP3, NCAPH2, PREB, MAGEA12, SLU7, GPN2, GNGT2, KRT18P26, AC090505.5, SLC41A3, GABRA5, RGR,
FICD, SYTL4, FOXA3, GDF2, KRT18P68, KRT18P3, AZIN2, OTULINL, FNDC11, CXADRP1, RP11-109P14.8, GALNT14, RP11-379K17.5, GPT, RP11-39E3.4, FAM184A, SNAI2, OIP5, KRT8P45, PSMD8P1, HMGN2P6, KRT18P14, JADE2, RETSAT, KRT18P23,
FEN1P1, FAM181A, KRT18P38, RP11-195F19.29, CMAHP, RP11-927P21.9, HNRNPA1P19, ZNF101, PKMP2, KRT18P35, APBB3, KRT17P1, PABPC1L2A, CBS, ZNF35, KRT18P10, SLC29A2, MAGEA1, ZSCAN20, ATG13, RP11-963H1.1, ZNF768, RP11-114H24.4, AFG1L, TMED3,
UCN2, KRT18P1, HINT1P1, CCDC22, RP11-9L18.2, RP11-761B3.1, RP1-179P9.3, NRBF2P4, IPO7P2, KRT18P11, TAFAZZIN, DLX4, PRR35, PPARG, HNRNPCP7, NRBF2P3, TOMM34, EIF5P1, LLNLR-285B5.1, ASB9, LRRC14, HSPD1P8, CTAGE14P, NRBF2P5, RP11-142L4.3,
C11orf71, KCNIP3, HMGB1P37, AHCYP2, OR51Q1, CRX, ABHD17AP3, HNRNPA1P18, CCT5P1, KCNS3, RP11-1109M24.14, LY6K, ZPBP, RBM19, HAUS6, RP11-567G24.1, RIOX1, PLD2, CTD-2290P7.1, PPP1R26P4, DTD2, HLA-U, HAUS6P3, HNRNPCP2, RP11-927P21.8,
RP4-764D2.1, RP11-676M6.1, RP11-728K20.1, P4HB, XRCC6P5, SUCLG2P2, TMCO6, MAP3K3, SNF8, CXXC1, TMEM187, GNG7, AMPD2, ZNF416, SLC46A1, ABHD17AP4, PRMT2IP, CTD-2161E19.1, ARL4AP1, POGLUT2, PUS7, EIF4A2P1, RP11-92C4.4, KRT18P16, TOMM20P4,
NME2P1, DEPTOR, GBA2, RANP1, HINT1P2, GHSR, SELENBP1, SCARB2, HMGB1P4, RPL12P19, GALM, PSTPIP1, RPL31P7, AFG2B, GALT, GDAP1L1, AC016734.2, NRBF2, RP11-396M11.1, STK33P1, PSMD3, RP11-444E17.6, RP3-406A7.1, HVCN1, RP11-478H16.1,
SF3A3P1, DNAAF2, CLMB, RWDD4P1, UBBP3, ROM1, HMGN2P7, UNKL, FRS3, DTNB, TMEM169, AC008694.2, SMAGP, ADRB3, RP11-156P1.2, ZMAT5, UOX, CTD-2515H24.1, RP11-824M15.3, RP11-667F9.1, PTMAP3, ATP8A2P2, VASH1, KRT18, RP11-388B24.4,
FTH1P20, EIF2S2P3, PRTFDC1, SLC34A1, AC104651.2, CEP72, RP11-488L18.3, TEDC1, TRAPPC14, GPAA1P2, NPM1P31, STAP2, TAPBPL, SLC16A5, GAPDHP55, SOX15, BRF2, DNAAF5, RP11-265B8.5, NXF2B, HMGN2P3, KRT18P12, RP11-561B11.1, CTC-550B14.1, AC138645.2,
RP4-738P11.3, RPS4XP19, ABCD1, RP5-877J2.1, AC243587.1, HMGN2P5, RP11-483K5.2, RPS4XP23, KRT18P36, MVK, IPO13, RPL22P11, GALE, HMBS, ZBED1, PIGG, SPSB1, LDHBP1, PZP2P, TIMD4, STMN4, STX8, MAGEA8, CTU1, ATP5F1AP3,
SCAMP4, NXF2, RP11-142L4.2, CHST8, KRCC1, COX5BP1, HNRNPCP6, RAB39B, CYP2D7, HMGN4, TBPL2, URGCP, CHRNB1, EOLA2, IRF2, NDUFB11, CASP7, FTH1P11, TMEM248, TUBG2, ACOT13, NCOR1P1, PRSS22, MYL6P5, MROH7-TTC4,
C1DP1, PSMA6P1, CIBAR1P2, SH2B1, VIPR2, AP4S1, AC090804.1, RPS3AP26, VGLL1, NPIPB1P, BICRA, FANCA, RP11-267M23.6, PPIAL4E, ZNF366, CTH, EEF1B2P2, TRAPPC2L, PLCD3, RPL31P11, RP11-407P15.1, PIGCP1, DRC9, ABHD11, YWHAZP2

Transcription factor: ZNF707 (zinc finger protein 707)
